Organism: Homo sapiens
Source: ChEA3 tissue library, osteoblast
Content: genes co-expressed with the factor in samples of this tissue

Co-expressed genes (300):
ZNF286A, WAPL, ZNF780A, TLK2, FZD3, CRK, BRAP, ZNF252P, DCP2, MTERF1, PARG, ZUP1, ZNF480, PPP4R2, RIC8B, NAA30, ZNF790, BNIP2, EPC1, CHORDC1, ZNF426, MED17, CDK8, NFATC3, TMEM33,
ZNF28, PLEKHA3, ZBTB35, PLAA, CDC37L1, ZNF616, ZNF770, FBXO28, SENP5, MARK3, NAA25, KRABD5, TWF1, THUMPD1, OTULIN, ZNF197, CSNK1G3, ZNF644, ZNF569, COP1, ZNF267, RO60, MAP2K4, CLPX, DCAF13,
ZCCHC7, STRN3, WDR89, ZNF564, ATMIN, DNAJC24, TRIM13, ZNF627, PHF14, TYW3, ZFR, KTN1, RANBP2, ZNF45, TRNT1, SBNO1, GIN1, GFOD1, AP5M1, MIB1, ZNF786, MED13, COPS2, ZNF268, ZNF420,
ZNF549, C6orf62, GJA1, USP38, ZNF570, NUFIP2, KIAA0586, BDP1, NBPF10, DDI2, INTS6, ZNF614, ZNF461, THAP5, GNAI3, ZNF638, TRIM23, MSANTD4, RIT1, REST, PHF20L1, ZBTB43, GNA13, ZNF518B, GAN,
EPC2, CAPZA2, ZNF568, ZNF254, PDE12, CTRB2, ARMCX5, RTCA, RPL7L1P12, ZNF845, ZNF2, ARL5A, TRIO, ZNF71, APC, SLC25A51, TET2, MTPAP, ATAD2B, TSC22D1, NUDT19, TMEM209, KLF12, WNK3, RLIM,
ARL5B, SOCS7, TENT2, ZMYM4, QTRT2, GDAP2, HAPSTR1, AVL9, SETD3, ATF2, PDZD8, CUL5, AP1AR, RMND5A, USP15, CPSF2, DNAJB14, ERCC4, MRPL19, PPP4R3A, GRPEL2, KRR1, TTC19, ZNF260, KATNBL1,
ZNF195, AC009313.2, CHD9, PUS7L, PRPF18, UBE3A, GMFB, ZNF813, SACK1E, ZNF227, RICTOR, DHX29, ZNF585A, SRFBP1, ZZZ3, CARNMT1, CHD7, IGSF5, ZNF563, GPATCH2, CNEP1R1, ZNF583, ANKRD26, VPS54, RP11-113D6.10,
ZNF566, TAOK1, ZNF394, PEX13, ETV3, PTPN4, ZNF879, AZIN1, ARIH1, SLK, RP11-462B18.1, CLASP2, VCPIP1, ZNF75A, CHRNA2, PDE7A, PIBF1, ZNF776, PALS2, DNAH14, NOTCH2NLA, RAD54L2, ICE1, ZNF586, AASDHPPT,
PNPLA8, ZNF623, EFCAB6, ZNF721, PUS3, EXOC5, ZNF324, ZSCAN2, MTAP, BTBD1, ZBTB41, SRPK2, RPL3L, FAM135A, RP11-349G13.2, PHF3, ZNF250, ZNF189, CC2D2B, TRAPPC8, ZKSCAN2, CSNK1A1, ZNF354A, RP11-646I6.3, DMRTA1,
ZNF654, AKR1B10, RB1CC1, ZNF121, KDM5B, ZNF613, ZNF280D, ZNF284, TOGARAM1, CAMSAP1, ZNF782, R3HCC1L, BACH1, PURA, ZNF263, TOPORS, TMTC3, AIRIM, VAPA, LRRC58, ZFP30, USP9X, TRIP12, RIF1, ZNF525,
PTPRC, ZFYVE16, SLC22A16, PYGO1, ZNF37A, CSNK1G1, LARP1B, NPL, TRIM24, SPRED1, ZNF440, KAT14, HSPH1, TRIM33, TMX2P1, SLC22A25, MS4A6A, GPATCH2L, ASB7, USP16, SPAST, TNPO3, CAND1, ZNF639, SMAD5,
RESF1, ARFGEF1, INSYN2A, ZNF626, PRDM4, TECRL, RLF, SPRTN, SLC39A9, ZNF562, FRS2, DRC9, SYNJ2, DNAJC2, FRG2FP, ZNF791, ZSCAN20, KLHL28, RPS6KB1, ANKRD13C, ZNF652, ZNF555, FAM133B, DHX32, AKAP9

Transcription factor: ZKSCAN5 (zinc finger with KRAB and SCAN domains 5)
